# Conventional dendritic cell 1(cDC1), Liver

Organism: Mus musculus
Source: CellMarker 2.0
Tissue: Liver
Condition: normal

Marker genes (4):
- Clelc9a: experiment (PMID 34017133)
- Itgae (integrin alpha E, epithelial-associated): experiment (PMID 34017133)
- Naaa (N-acylethanolamine acid amidase): experiment (PMID 34017133)
- Xcr1 (chemokine (C motif) receptor 1): experiment (PMID 34017133)

Papers: XCR1 + type 1 conventional dendritic cells drive liver pathology in non-alcoholic steatohepatitis. Nature medicine 2021 (PMID 34017133)
